Gene list: positive regulation of meiotic nuclear division
Species: Homo sapiens
Database: Harmonizome dataset GO Biological Process Annotations 2023
Link: http://amigo.geneontology.org/amigo/term/GO_0045836
Set type: biological process
Association: gene-biological process associations from curated gene annotations
Measurement: association by literature curation

Genes (8):
STRA8, OOEP, PRDM9, PRDM7, MEIOSIN, SIRT2, NPM2, RAD51AP1
